Phenotype: Cyclically decreased total neutrophil count
Species: Homo sapiens
Database: Human Phenotype Ontology gene annotations
Description: Abnormal decrease of the absolute number of neutrophils in the blood, per microlitre, compared to a reference range for a given sex and age-group, which occurs cyclically and then recovers without intervention.
Identifier: HP:0040289
Synonyms: Cyclic neutropenia; CyN
Parent terms: is a Decreased total neutrophil count

Genes with this phenotype in their diseases (4):
- UGGT1 (UDP-glucose glycoprotein glucosyltransferase 1): Congenital disorder of glycosylation, type IICC (OMIM:621381, 1/1)
- TAFAZZIN (tafazzin, phospholipid-lysophospholipid transacylase): Barth syndrome (OMIM:302060, 1/1)
- ELANE (elastase, neutrophil expressed): cyclic neutropenia (OMIM:162800); Cyclic neutropenia (ORPHA:2686, very frequent)
- SLC37A4 (solute carrier family 37 member 4): glycogen storage disease Ib (OMIM:232240, 1/1)
